microRNA set: PLEKHG1
Species: Homo sapiens
Database: miEAA, NPInter mature

microRNAs (7):
hsa-miR-2116-3p, hsa-miR-218-1-3p, hsa-miR-3157-5p, hsa-miR-374a-3p, hsa-miR-382-3p, hsa-miR-548j-5p, hsa-miR-548l
